Gene list: GOBP_REGULATION_OF_INTRACELLULAR_STEROID_HORMONE_RECEPTOR_SIGNALING_PATHWAY
Species: Homo sapiens
Database: MSigDB 2026.2.Hs, GO biological process
Description: regulation of intracellular steroid hormone receptor signaling pathway
Exact source: GO:0033143

Members (70):
BMAL1 BRCA1 CALR CARM1 CDK12 CLOCK CNOT1 CNOT2 CNOT9 CRY1 CRY2 DAB2 DDRGK1 DDX5 DNAAF4 EP300 FOXA1 FOXH1 FOXP1 HDAC1 HDAC2 HDAC6 HEYL HMGA2 ISL1
KANK2 KDM1A KDM4C KDM5D KMT2D LATS1 LBH LMO3 NCOR1 NCOR2 NODAL NR0B1 PAGR1 PAK1 PARK7 PARP1 PER1 PHB1 PIAS2 PKN1 PPP5C PRMT2 RNF14 RNF6 SAFB2
SFRP1 SIRT1 SMARCA4 SRARP STRN3 TAF1 TCF21 TCF7L2 TP63 TRIM68 UBA5 UFL1 UFM1 UFSP2 USP26 VPS11 VPS18 WBP2 ZBTB7A ZNF366
